Organism: Homo sapiens
Source: Human Phenotype Ontology gene annotations

Genes with this phenotype in their diseases (64):
- AKT1 (AKT serine/threonine kinase 1): Proteus syndrome (ORPHA:744, very frequent)
- ALDOA (aldolase, fructose-bisphosphate A): Glycogen storage disease due to aldolase A deficiency (ORPHA:57, occasional)
- AP4E1 (adaptor related protein complex 4 subunit epsilon 1): hereditary spastic paraplegia 51 (OMIM:613744)
- ATP6V0A2 (ATPase H+ transporting V0 subunit a2): Autosomal recessive cutis laxa type 2, classic type (ORPHA:357074, very frequent); Wrinkly skin syndrome (ORPHA:2834, very frequent)
- ATP6V1A (ATPase H+ transporting V1 subunit A): Autosomal recessive cutis laxa type 2, classic type (ORPHA:357074, very frequent)
- ATP6V1E1 (ATPase H+ transporting V1 subunit E1): Autosomal recessive cutis laxa type 2, classic type (ORPHA:357074, very frequent)
- B4GALT1 (beta-1,4-galactosyltransferase 1): B4GALT1-congenital disorder of glycosylation (OMIM:607091, 1/1)
- BMP6 (bone morphogenetic protein 6): Symptomatic form of HFE-related hemochromatosis (ORPHA:465508, frequent)
- CHRNE (cholinergic receptor nicotinic epsilon subunit): congenital myasthenic syndrome 4C (OMIM:608931)
- CHST14 (carbohydrate sulfotransferase 14): Musculocontractural Ehlers-Danlos syndrome (ORPHA:2953, very frequent)
- COL12A1 (collagen type XII alpha 1 chain): Myopathic Ehlers-Danlos syndrome (ORPHA:536516, occasional)
- COLQ (collagen like tail subunit of asymmetric acetylcholinesterase): congenital myasthenic syndrome 5 (OMIM:603034)
- CPLX1 (complexin 1): Wolf-Hirschhorn syndrome (OMIM:194190, very frequent)
- CTBP1 (C-terminal binding protein 1): Wolf-Hirschhorn syndrome (OMIM:194190, very frequent)
- DSE (dermatan sulfate epimerase): Musculocontractural Ehlers-Danlos syndrome (ORPHA:2953, very frequent)
- ECEL1 (endothelin converting enzyme like 1): distal arthrogryposis type 5D (OMIM:615065, 10/10)
- FARSA (phenylalanyl-tRNA synthetase subunit alpha): Rajab interstitial lung disease with brain calcifications 2 (OMIM:619013, 1/1)
- FBN1 (fibrillin 1): Marfan syndrome (OMIM:154700)
- FGFRL1 (fibroblast growth factor receptor like 1): Wolf-Hirschhorn syndrome (OMIM:194190, very frequent)
- FSHB (follicle stimulating hormone subunit beta): hypogonadotropic hypogonadism 24 without anosmia (OMIM:229070, occasional)
- FUCA1 (alpha-L-fucosidase 1): Fucosidosis (ORPHA:349, frequent)
- FUZ (fuzzy planar cell polarity protein): Caudal regression syndrome (ORPHA:3027, very frequent)
- G6PC1 (glucose-6-phosphatase catalytic subunit 1): glycogen storage disease due to glucose-6-phosphatase deficiency type IA (OMIM:232200)
- GFPT1 (glutamine--fructose-6-phosphate transaminase 1): congenital myasthenic syndrome 4C (OMIM:608931)
- GRB10 (growth factor receptor bound protein 10): Silver-Russell syndrome due to maternal uniparental disomy of chromosome 7 (ORPHA:96182, occasional)
- GYG1 (glycogenin 1): Glycogen storage disease with severe cardiomyopathy due to glycogenin deficiency (ORPHA:263297, frequent)
- HERC2 (HECT and RLD domain containing E3 ubiquitin protein ligase 2): Prader-Willi syndrome (OMIM:176270, frequent)
- HFE (homeostatic iron regulator): Symptomatic form of HFE-related hemochromatosis (ORPHA:465508, frequent)
- HSD17B4 (hydroxysteroid 17-beta dehydrogenase 4): d-bifunctional protein deficiency (OMIM:261515)
- LETM1 (leucine zipper and EF-hand containing transmembrane protein 1): Wolf-Hirschhorn syndrome (OMIM:194190, very frequent)
- LIG3 (DNA ligase 3): Mitochondrial neurogastrointestinal encephalomyopathy (ORPHA:298, occasional)
- LMX1B (LIM homeobox transcription factor 1 beta): Nail-patella syndrome (ORPHA:2614, frequent)
- MAGEL2 (MAGE family member L2): Prader-Willi syndrome (OMIM:176270, frequent)
- MAP3K7 (mitogen-activated protein kinase kinase kinase 7): frontometaphyseal dysplasia 2 (OMIM:617137, occasional)
- MKRN3 (makorin ring finger protein 3): Prader-Willi syndrome (OMIM:176270, frequent)
- MKRN3-AS1 (MKRN3 antisense RNA 1): Prader-Willi syndrome (OMIM:176270, frequent)
- MUSK (muscle associated receptor tyrosine kinase): congenital myasthenic syndrome 4C (OMIM:608931); fetal akinesia deformation sequence 1 (OMIM:208150, 6/10)
- NOTCH3 (notch receptor 3): lateral meningocele syndrome (OMIM:130720, 3/4)
- NPAP1 (nuclear pore associated protein 1): Prader-Willi syndrome (OMIM:176270, frequent)
- NSD2 (nuclear receptor binding SET domain protein 2): Wolf-Hirschhorn syndrome (OMIM:194190, very frequent)
- PANK2 (pantothenate kinase 2): pantothenate kinase-associated neurodegeneration (OMIM:234200)
- PEX1 (peroxisomal biogenesis factor 1): peroxisome biogenesis disorder 1A (Zellweger) (OMIM:214100, 1/1)
- PIEZO2 (piezo type mechanosensitive ion channel component 2): Gordon syndrome (OMIM:114300); arthrogryposis- oculomotor limitation-electroretinal anomalies syndrome (OMIM:108145); Gordon syndrome (ORPHA:376, frequent); 1 more
- PLOD1 (procollagen-lysine,2-oxoglutarate 5-dioxygenase 1): Kyphoscoliotic Ehlers-Danlos syndrome due to lysyl hydroxylase 1 deficiency (ORPHA:1900, occasional)
- POLG (DNA polymerase gamma, catalytic subunit): Mitochondrial neurogastrointestinal encephalomyopathy (ORPHA:298, occasional)
- PWAR1 (Prader Willi/Angelman region RNA 1): Prader-Willi syndrome (OMIM:176270, frequent)
- PWRN1 (Prader-Willi region non-protein coding RNA 1): Prader-Willi syndrome (OMIM:176270, frequent)
- PYCR1 (pyrroline-5-carboxylate reductase 1): autosomal recessive cutis laxa type 2B (OMIM:612940, 1/3)
- RAB18 (RAB18, member RAS oncogene family): Warburg micro syndrome 3 (OMIM:614222)
- RRM2B (ribonucleotide reductase regulatory TP53 inducible subunit M2B): Mitochondrial neurogastrointestinal encephalomyopathy (ORPHA:298, occasional)
- RUSC2 (RUN and SH3 domain containing 2): intellectual developmental disorder, autosomal recessive 61 (OMIM:617773)
- SLC9A6 (solute carrier family 9 member A6): Christianson syndrome (ORPHA:85278, occasional)
- SMS (spermine synthase): X-linked intellectual disability, Snyder type (ORPHA:3063, frequent); intellectual developmental disorder, X-linked, syndromic, Snyder-Robinson type (OMIM:309583)
- SNHG14 (small nucleolar RNA host gene 14): Prader-Willi syndrome (OMIM:176270, frequent)
- SNORD115-1 (small nucleolar RNA, C/D box 115-1): Prader-Willi syndrome (OMIM:176270, frequent)
- SNORD116-1 (small nucleolar RNA, C/D box 116-1): Prader-Willi syndrome (OMIM:176270, frequent)
- SPARC (secreted protein acidic and cysteine rich): osteogenesis imperfecta type 17 (OMIM:616507, 1/2)
- STRADA (STE20 related adaptor alpha): Polyhydramnios-megalencephaly-symptomatic epilepsy syndrome (ORPHA:500533, occasional)
- TBC1D20 (TBC1 domain family member 20): Warburg micro syndrome 4 (OMIM:615663)
- TGFB3 (transforming growth factor beta 3): Rienhoff syndrome (OMIM:615582, 1/1)
- TRIM2 (tripartite motif containing 2): Charcot-Marie-Tooth disease type 2R (OMIM:615490)
- TYMP (thymidine phosphorylase): Mitochondrial neurogastrointestinal encephalomyopathy (ORPHA:298, occasional)
- VANGL1 (VANGL planar cell polarity protein 1): Caudal regression syndrome (ORPHA:3027, very frequent)
- WHCR (Wolf-Hirschhorn syndrome): Wolf-Hirschhorn syndrome (OMIM:194190, very frequent)

Phenotype: Decreased muscle mass
Identifier: HP:0003199
Parent terms: is a Abnormal skeletal muscle morphology
